# PD195289

Organism: Homo sapiens
Source: Probes & Drugs

Targets (15):
- ALOX12 (arachidonate 12-lipoxygenase, 12S type): biochemical pActivity 5.55
- ALOX15 (arachidonate 15-lipoxygenase): biochemical pActivity 4.8
- CYP3A4 (cytochrome P450 family 3 subfamily A member 4): biochemical pActivity 4.8
- FBXO3 (F-box protein 3): biochemical pActivity 4.75
- FFP: biochemical pActivity 5.75
- FTL (ferritin light chain): biochemical pActivity 4.45
- HPGD (15-hydroxyprostaglandin dehydrogenase): biochemical pActivity 4.7
- HSD17B10 (hydroxysteroid 17-beta dehydrogenase 10): biochemical pActivity 4.5
- KDM4E (lysine demethylase 4E): biochemical pActivity 6.85
- LMNA (lamin A/C): biochemical pActivity 5.0
- MAPT (microtubule associated protein tau): biochemical pActivity 4.6
- RORC (RAR related orphan receptor C): biochemical pActivity 5.0
- S100B (S100 calcium binding protein B): inhibitor; covalent
- TP53 (tumor protein p53): biochemical pActivity 4.5
- USP2 (ubiquitin specific peptidase 2): biochemical pActivity 5.0
